Organism: Homo sapiens
Source: Orphanet rare diseases and associated genes

Associated genes (2):
- HADHA (hydroxyacyl-CoA dehydrogenase trifunctional multienzyme complex subunit alpha): disease-causing germline mutation(s)
- HADHB (hydroxyacyl-CoA dehydrogenase trifunctional multienzyme complex subunit beta): disease-causing germline mutation(s)

Disease: Mitochondrial trifunctional protein deficiency
A rare disorder of fatty acid oxidation characterized by a wide clinical spectrum ranging from severe neonatal manifestations including cardiomyopathy, hypoglycemia, metabolic acidosis, skeletal myopathy and neuropathy, liver disease and death to a mild phenotype with peripheral polyneuropathy, episodic rhabdomyolysis and pigmentary retinopathy..
Identifier: ORPHA:746
Parent terms: is a Fatty acid oxidation and ketogenesis disorder with hypertrophic cardiomyopathy; is a Disorder of fatty acid oxidation and ketogenesis; is a Rare hereditary metabolic disease with peripheral neuropathy; is a Mitochondrial myopathy
